negative regulation of vulval development (GO:0040027)
Caenorhabditis elegans, WormEnrichr library Coexpression Predicted GO Biological Process 2018

Set type: genes predicted for the term from their co-expression with genes already linked to it

Genes (144):
- acin-1 (SAP domain-containing protein)
- ain-2 (ALG-1)
- alg-2 (Protein argonaute-1)
- ama-1 (DNA-directed RNA polymerase II subunit RPB1)
- amx-1 (Lysine-specific histone demethylase 1B homolog)
- ani-1 (Anillin-like protein 1)
- apr-1 (Adenomatous polyposis coli protein;Adenomatous polyposis coli protein-related protein 1)
- asd-1 (RRM domain-containing protein)
- atg-2 (Autophagy-related protein 2)
- atm-1 (Serine/threonine-protein kinase ATM)
- bet-1 (Bromodomain-containing protein bet-1)
- bmk-1 (Kinesin-like protein)
- cam-1 (Tyrosine-protein kinase receptor cam-1)
- capg-1 (Condensin complex subunit capg-1)
- cbp-1 (Protein cbp-1)
- ccar-1 (DBC1/CARP1 catalytically inactive NUDIX hydrolase domain-containing protein;SAP domain-containing ribonucleoprotein)
- ccr-4 (poly(A)-specific ribonuclease)
- cdc-14 (Tyrosine-protein phosphatase cdc-14)
- cdc-25.2 (M-phase inducer phosphatase;M-phase inducer phosphatase cdc-25.2)
- cdh-4 (Cadherin-4)
- cdl-1 (Histone RNA hairpin-binding protein)
- cdt-1 (CDT1 Geminin-binding domain-containing protein)
- cec-4 (Chromo domain-containing protein cec-4)
- ced-9 (Apoptosis regulator ced-9)
- chd-3 (Chromodomain-helicase-DNA-binding protein 3 homolog)
- cht-1 (putative endochitinase)
- cnt-2 (Arf-GAP with ANK repeat and PH domain-containing protein cnt-2)
- coh-1 (Rad21/Rec8-like protein C-terminal eukaryotic domain-containing protein;Rad21_Rec8 domain-containing protein)
- ctr-9 (RNA polymerase-associated protein CTR9)
- cya-1 (G2/mitotic-specific cyclin-A1)
- cyk-4 (Rac GTPase-activating protein 1)
- dcp-66 (Transcription factor dcp-66)
- dpy-22 (Mediator of RNA polymerase II transcription subunit 12)
- dpy-26 (Condensin complex subunit dpy-26)
- dpy-27 (Chromosome condensation protein dpy-27)
- dpy-28 (Condensin complex subunit 1)
- dsh-2 (DiSHevelled related)
- ebax-1 (SWIM-type domain-containing protein)
- efl-1 (E2F/DP family winged-helix DNA-binding domain-containing protein)
- efn-4 (Ephrin-4)
- egl-27 (Egg-laying defective protein 27;GATA-type domain-containing protein)
- emb-5 (Suppressor of Ty 6 homolog)
- epg-2 (Ectopic P granules protein 2)
- epg-7 (Autophagy-related protein 11 C-terminal domain-containing protein)
- evl-14 (Cnd1 domain-containing protein)
- F33H2.3 (Acidic leucine-rich nuclear phosphoprotein 32-related protein 1)
- gei-4 (BZIP domain-containing protein)
- gex-2 (Cytoplasmic FMR1-interacting protein homolog)
- git-1 (Arf-GAP domain-containing protein)
- gon-4 (GON-4-like protein)
- hcp-6 (Condensin-2 complex subunit hcp-6)
- hel-1 (Spliceosome RNA helicase DDX39B homolog)
- him-1 (Structural maintenance of chromosomes protein 1)
- hlh-2 (Helix-loop-helix protein hlh-2)
- hmp-1 (Alpha-catenin-like protein hmp-1;Vinculin)
- hrpa-1 (Heterogeneous nuclear ribonucleoprotein A1)
- hsr-9 (Protein hsr-9)
- icp-1 (Inner centromere protein ARK-binding domain-containing protein)
- isw-1 (Chromatin-remodeling complex ATPase chain isw-1)
- jmjd-2 (Lysine-specific demethylase 4)
- kle-2 (Condensin-2 complex subunit kle-2)
- let-418 (Protein let-418)
- let-526 (ARID domain-containing protein)
- lex-1 (Tat-binding homolog 7)
- lin-12 (lin-12/Notch intracellular domain)
- lin-13 (Zinc finger protein lin-13)
- lin-15B (Protein lin-15B)
- lin-35 (Retinoblastoma-like protein homolog lin-35)
- lin-36 (Protein lin-36)
- lin-38 (C2H2-type domain-containing protein)
- lin-53 (putative histone-binding protein lin-53)
- lin-65 (ML domain-containing protein;RING-type domain-containing protein;uncharacterized protein)
- lin-66 (GATA-type domain-containing protein)
- lsy-12 (Histone acetyltransferase lsy-12)
- mab-20 (Semaphorin-2A)
- mcd-1 (Modifier of cell death)
- mcm-7 (DNA replication licensing factor MCM7)
- mel-28 (Protein mel-28)
- mep-1 (MOG interacting and ectopic P-granules protein 1)
- mes-4 (Histone-lysine N-methyltransferase mes-4)
- mig-14 (Protein wntless homolog)
- mtm-3 (Phosphatidylinositol-3,5-bisphosphate 3-phosphatase MTMR3)
- nono-1 (NOPS domain-containing protein;RRM domain-containing protein)
- npp-10 (Nuclear pore complex protein Nup98)
- npp-21 (TPR_MLP1_2 domain-containing protein)
- npp-3 (Nuclear Pore complex Protein)
- npp-8 (Nucleoporin Nup133/Nup155-like C-terminal domain-containing protein;Nucleoporin Nup133/Nup155-like N-terminal domain-containing protein;Nucleoporin_N domain-containing protein)
- nrde-3 (Nuclear RNAi defective-3 protein)
- panl-3 (PAN2-PAN3 deadenylation complex subunit PAN3)
- pbrm-1 (Bromo domain-containing protein;HMG box domain-containing protein)
- phf-10 (PHD finger protein 10;PHD-type domain-containing protein)
- pig-1 (Maternal embryonic leucine zipper kinase)
- pkn-1 (protein kinase C)
- pola-1 (DNA polymerase)
- pole-1 (DNA polymerase epsilon catalytic subunit)
- pop-1 (Protein pop-1)
- pqe-1 (Putative RNA exonuclease pqe-1)
- pqn-80 (HUN domain-containing protein;Hpc2-related domain-containing protein)
- prp-8 (Pre-mRNA-splicing factor 8 homolog)
- rbr-2 (Lysine-specific demethylase rbr-2)
- rgr-1 (Mediator of RNA polymerase II transcription subunit 14)
- sam-10 (Single-stranded DNA-binding protein homolog sam-10)
- sax-3 (Protein sax-3)
- scc-3 (Cohesin subunit scc-3)
- sdc-1 (C2H2-type domain-containing protein;Zinc finger protein sdc-1)
- sdc-3 (Zinc finger protein sdc-3)
- set-16 (PHD-type domain-containing protein)
- set-2 (Histone-lysine N-methyltransferase set-2)
- set-26 (Histone-lysine N-methyltransferase set-26)
- sex-1 (Steroid hormone receptor family member cnr14)
- sftb-1 (Splicing factor 3B subunit 1 domain-containing protein)
- smc-4 (Structural maintenance of chromosomes protein 4)
- smk-1 (Serine/threonine-protein phosphatase 4 regulatory subunit 3-like central domain-containing protein)
- snrp-200 (U5 small nuclear ribonucleoprotein 200 kDa helicase)
- sop-2 (Polycomb protein sop-2;SAM domain-containing protein)
- spat-3 (E3 ubiquitin-protein ligase RING2 homolog spat-3)
- spdl-1 (Spindly-like protein spdl-1)
- spr-4 (Suppressor of presenilin protein 4)
- spt-5 (Transcription elongation factor SPT5)
- src-1 (Tyrosine protein-kinase src-1)
- ssl-1 (Helicase ssl-1)
- sup-26 (RRM domain-containing protein)
- sur-2 (Mediator of RNA polymerase II transcription subunit 23)
- swan-1 (WD_REPEATS_REGION domain-containing protein)
- swsn-1 (SANT domain-containing protein;SWI/SNF complex subunit SMARCC2;SWIRM-assoc_1 domain-containing protein)
- swsn-2.2 (SWI/SNF chromatin-remodeling accessory subunit 2)
- taf-1 (Bromo domain-containing protein;Transcription initiation factor TFIID subunit 1)
- tam-1 (RING-type domain-containing protein)
- tba-1 (Tubulin alpha chain)
- ten-1 (EGF-like domain-containing protein;Teneurin-1;Tox-GHH domain-containing protein)
- tlk-1 (Protein kinase domain-containing protein;Serine/threonine-protein kinase tousled-like 1)
- top-1 (DNA topoisomerase 1)
- top-2 (DNA topoisomerase 2 top-2)
- trr-1 (Transcription-associated protein 1)
- ubr-5 (E3 ubiquitin-protein ligase UBR5)
- unc-37 (Transcription factor unc-37)
- unc-40 (Netrin receptor unc-40)
- unc-71 (Disintegrin and metalloproteinase domain-containing protein unc-71)
- unc-84 (Nuclear migration and anchoring protein unc-84)
- wnk-1 (Serine/threonine-protein kinase WNK)
- xnp-1 (Transcriptional regulator ATRX homolog)
- xpo-1 (Exportin-1 C-terminal domain-containing protein;Importin N-terminal domain-containing protein)
- zen-4 (Kinesin-like protein)
- ztf-11 (Zinc finger protein ztf-11)
